Organism: Mus musculus
Source: Gene Ontology annotations
Aspect: molecular function
Evidence codes: IBA biological aspect of ancestor; IEA electronic annotation; IPI physical interaction; ISO sequence orthology; ISS sequence or structural similarity

Genes annotated directly (19):
- Galr1 (galanin receptor 1): enables, ISS; IEA; ISO
- Vipr1: enables, IEA
- Galr2 (galanin receptor 2): enables, ISS; IEA; ISO
- Mc3r (melanocortin 3 receptor): enables, IBA; ISO; IEA
- Slc40a1 (solute carrier family 40 (iron-regulated transporter), member 1): enables, IPI with UniProtKB:P81172-PRO_0000013379 PMID:15514116; IBA; IEA; ISO
- Ednrb (endothelin receptor type B): enables, IEA; ISO
- Prlr (prolactin receptor): enables, IBA; IEA; ISO
- Npr2: enables, IBA; ISO; IEA
- Ghr: enables, IPI with Gh (has input Gh) PMID:10556780; IBA; ISO
- Pth1r: enables, ISS; ISO; IEA
- Npr3: enables, IBA; ISO
- Ghrhr: enables, IPI with Ghrh PMID:11773624; IEA; ISO
- Cckbr (cholecystokinin B receptor): enables, IEA
- Galr3 (galanin receptor 3): enables, ISS; IEA; ISO
- Cckar (cholecystokinin A receptor): enables, IEA
- Il23r (interleukin 23 receptor): enables, IBA
- Npr1: enables, IEA; ISO
- Inhba (inhibin beta-A): enables, IEA; ISO
- Crhr2: enables, IBA; ISO

Genes annotated directly: enables, ISO; IEA (8):
Rxfp2, Hcrtr1, Fshr, Avpr1a, Lepr, Gipr, Ghsr, Hcrtr2

Genes annotated directly: enables, ISO (9):
Anxa5, Avpr1b, Gcgr, Glp1r, Ide, Lhcgr, Mc4r, Oxtr, Prlhr

Further genes annotated to more specific terms (12):
Crhbp, Ramp1, Insr, C2cd2l, Pik3r1, Ramp2, Igf1r, Crhr1, Cmklr1, Cmklr2, Calcrl, Calcr

GO term: peptide hormone binding
Binding to a peptide with hormonal activity in animals.
Identifier: GO:0017046
Synonyms: polypeptide hormone binding
Parent terms: is a hormone binding
Child terms with annotated genes: insulin binding (5); corticotropin-releasing hormone binding (2); adipokinetic hormone binding (2); calcitonin family binding (4); glucagon family peptide binding (1)
